Gene set: ACSS1
Species: Homo sapiens
Database: Harmonizome dataset Pathway Commons Protein-Protein Interactions
Description: acyl-CoA synthetase short-chain family member 1. This gene encodes a mitochondrial acetyl-CoA synthetase enzyme. A similar protein in mice plays an important role in the tricarboxylic acid cycle by catalyzing the conversion of acetate to acetyl CoA. Alternatively spliced transcript variants encoding multiple isoforms have been observed for this gene. [provided by RefSeq, Nov 2011] (NCBI Entrez Gene Database, 84532)
Link: http://www.ncbi.nlm.nih.gov/gene/84532
Set type: interacting protein
Association: protein-protein associations from low-throughput or high-throughput protein-protein interaction data
Measurement: association by data aggregation

Genes (1):
SIRT3
